Organism: Caenorhabditis elegans
Source: WormEnrichr library GO Cellular Component AutoRIF Predicted zscore
Set type: genes predicted for the term from their co-expression with genes already linked to it

Genes (200):
hop-1, marc-3, har-2, mtm-6, ZK616.5, F14H3.4, pph-4.2, T09B9.1, C17G10.1, dvc-1, lotr-1, mel-26, spr-2, rmh-1, tbc-2, npp-9, klc-1, pbs-2, F56C9.3, F18A1.7, cpb-3, rcor-1, daf-18, gld-3, cec-10,
puf-7, npp-22, gras-1, air-1, tdpt-1, mre-11, vps-26, H31G24.3, mut-7, rpn-7, ZC53.1, cfp-1, puf-6, nasp-2, pas-1, ari-1.4, sqv-7, skr-17, C27C12.3, mex-5, R05H10.3, usp-46, plk-1, dut-1, ekl-5,
eri-1, M01E5.3, wee-1.3, egg-3, F55H2.7, sup-17, cpna-3, gpd-4, rad-51, C42C1.8, M106.3, zipt-7.1, cyb-2.2, F41G3.6, F45F2.10, pie-1, F26G1.1, prom-1, fbxa-206, C48B4.9, pbs-7, K09E3.7, app-1, dhs-1, uba-1,
mina-1, chin-1, T12G3.6, tbx-36, F02E8.4, tcab-1, mex-1, bath-41, sun-1, nemp-1, meg-2, cdc-25.1, zif-1, mes-1, usp28, orc-1, ctnb-1, ooc-3, C05C10.5, C08F8.3, vps-39, ucp-4, fbxa-215, ifet-1, snpc-1.2,
W05F2.3, cey-3, W06B4.1, wago-1, C01G5.5, glp-1, drp-1, meg-1, mip-2, orc-4, inx-14, ZK524.4, F40G12.11, pold-1, usip-1, edc-3, trcs-2, sumv-1, C55B6.1, picc-1, oops-1, ubxn-6, pos-1, spn-4, zwl-1,
F55A12.5, C49F5.6, fsn-1, C13G5.2, act-2, fem-3, zyg-11, cyb-2.1, erl-1, supr-1, R119.1, fem-2, mex-6, puf-5, H04D03.2, ima-1, F14H3.5, R04D3.3, bath-30, atx-3, K07A1.17, F26G5.1, rpt-1, pfn-1, meg-4,
num-1, samp-1, T22D1.5, pgm-3, hxk-1, wdr-4, T09F3.2, ufd-3, C50E3.5, F46B6.5, tbp-1, aos-1, lag-1, Y24F12A.1, gpd-1, C16C8.12, rpn-5, deps-1, crml-1, trcs-1, srdf-3, era-1, eif-2A, gyg-2, C50B6.3,
B0261.7, Y73B6BL.23, fbxa-170, oma-2, rpt-5, Y52E8A.2, ima-2, F52B5.2, F23D12.2, F33G12.3, F30A10.3, C04B4.2, F48A11.4, hpr-17, F31B9.3, ent-5, Y50D4C.6, ran-3, F14D7.2, npp-10, abi-1, F07H5.10, tag-307, pgap-1, gex-5

Set: nuclear proteasome complex (GO:0031595)
